AC093484.6
Homo sapiens, miEAA, NPInter mature

microRNAs (9):
hsa-miR-1293, hsa-miR-5189-5p, hsa-miR-4659b-3p, hsa-miR-3143, hsa-miR-4659a-3p, hsa-miR-4775, hsa-miR-4763-3p, hsa-miR-106a-3p, hsa-miR-3136-3p
